Organism: Mus musculus
Source: singleCellBase
Tissue: Heart

Markers, PMID 30127033 (7):
Cd44, Eng, Itgb1, Nt5e, Ptprc, Scai, W8B2

Markers, PMID 31359001 (1):
- Sca1

Markers, PMID 32962412 (2):
- Eng (endoglin)
- Nt5e (5' nucleotidase, ecto)

Markers, PMID 30943771 (3):
- Cd34 (CD34 antigen)
- Sca1
- Tbx18 (T-box18)

Markers, PMID 32962412 (1):
Ly6a

Cell type: Stem cells, Heart
Subtypes: Mesenchymal stem cells
Papers: Identification of a multipotent Twist2-expressing cell population in the adult heart | Atheroprotective roles of smooth muscle cell phenotypic modulation and the TCF21 disease gene as revealed by single-cell analysis | Single-Cell Genomics Reveals a Novel Cell State During Smooth Muscle Cell Phenotypic Switching and Potential Therapeutic Targets for Atherosclerosis in Mouse and Human | Adventitial Cell Atlas of wt (Wild Type) and ApoE (Apolipoprotein E)-Deficient Mouse Defined by Single-Cell RNA Sequencing
